# ZNF292 (zinc finger protein 292)

Organism: Homo sapiens
Source: ChEA3 tissue library, innate immunity
Content: genes co-expressed with the factor in samples of this tissue

Co-expressed genes (300):
ATRX, CLASP1, NSD3, BOD1L1, CEP97, AKAP9, NF1, ZKSCAN1, RSBN1, FER, OGA, NUDT3, CHD7, KAT6B, ABI2, TNKS, TTC3, SMARCC2, ZC3H13, RSF1, ZC3H6, ARHGEF9, KLF7, LSM14A, WNK3,
RCN2, SPTBN1, PHF14, FRRS1L, CASC3, SMC3, KIF3A, ARK2C, EGLN1, ZNF532, WDR27, NR2F2, RUFY3, HLTF, SETD5, MBOAT2, NAP1L1, FZD3, HACE1, HMGN1, PSIP1, ST8SIA1, KIAA1958, GABRB3, FNBP1L,
SLC25A36, DHX40, DACH1, ZNF711, MTX3, IFT81, ASXL3, KIAA1549, ZFYVE9, MATR3, RFX3, MAP2, ARL10, ADGRL3, MSI2, SCRN3, KDM3A, SEPTIN7, CNTN4, CXADR, SCHIP1, MSL1, MARCHF6, ZNF608, MAGI3,
MYEF2, CBX5, CASD1, KIF21A, TP53BP1, PPFIA2, ELAVL2, FAT3, PTPN11, TRIM2, UBE3A, SOX11, RP11-382A20.3, PCNX4, KLF12, RBFOX2, RP3-403A15.5, FBXO11, NEGR1, KLHL23, ROBO2, SCRN1, CEP290, GRIA3, DZIP3,
FSTL5, RFTN2, SCN3A, CADPS, KIF5C, FLRT3, GRIA4, PRRC2B, BICD1, TOP2B, PNMA2, GOLGA6L9, PAK3, MYT1L, DZIP1, TMEM178B, MAGI1, ATAD1, PGAP1, PEG3, NBEA, ZBTB18, SOX4, TMEFF1, KDM5B,
NAPB, ZNF536, SCAMP1, YES1, DCX, CASK, ADGRB3, MAPK10, PCYT1B, MAGI2, LRCH2, ZNF558, CTNND2, ATCAY, NFIA, LRRC7, NOL4, SCD5, TSPAN6, ROBO1, SCN3B, ZNF606, CSRNP3, ZFHX4, IFT38,
MAP1B, PPP1R9A, RPRD1A, PCLO, CACNG8, NUCKS1, PREPL, ARFGEF3, STOX2, NMNAT2, MYH10, KIAA0408, AFDN, EPB41L4B, NOVA1, LRRC4C, RUNX1T1, CECR2, CNTN1, GAB1, PDS5B, DENND5B, CNTNAP3B, CLVS2, AKAP6,
MAP6, SOX9, PTPRG, ARMCX4, CACNA2D1, THSD7A, CHL1, SDK1, ARHGAP35, NONO, DLG2, ADGRA3, PARD3B, ANK2, PFN2, SGCB, RAB3C, DPP10, TCAF1, CLASP2, GRIN2B, MORN4, PYGO1, TMEFF2, UNC5D,
NOS1AP, TMTC4, ANKRD50, DCLK1, NCKAP1, NFIB, TMTC2, ANKRD26, GPM6B, WNT3, BCL11B, ADCY1, PAX3, GRIA2, IRS1, PPP1R3C, ERBB4, MID1, CLCN3, USP22, YLPM1, PCDH10, NREP, CDH2, NOVA2,
GOLGA2P10, TMEM47, SEMA6A, SNAP91, B3GALNT1, PCDH17, MAP9, NRG3, PLCB1, ZIC1, VANGL2, SLC30A9, TMOD2, ADAM22, NEO1, CDKN1B, DDAH1, SACS, ZEB1, PCDH7, TPR, TTLL7, TOX3, FIGN, IRX2,
TENM1, MYO16, SYT1, PTPRD, KATNAL1, DYNC1LI2, HNRNPDL, POU3F2, PDZRN3, KIAA1549L, PPFIA4, ARHGAP21, XKR4, MMP16, RUNDC3B, UBN2, ADGRL2, PPP2R2B, ZIC3, KIF5A, PRKCI, SRGAP3, FGF11, RCOR2, ENAH,
SLC35F1, NRXN1, MARK1, PDE3A, POU3F4, FAM171A1, PCDHB2, ARHGAP32, DLG3, PPP2R5E, BNIP3, KMT2A, QKI, CASTOR3P, STK39, CBX1, PCDHA6, ZNF512, PREX2, ST6GAL2, PHF21B, SOCS7, MPDZ, DLG5, CFDP1
